Set: 1-Nitronaphthalene-7,8-oxide
Species: Homo sapiens
Database: Harmonizome dataset HMDB Metabolites of Enzymes
Description: A nitronaphthalene that has formula C10H7NO3. (Chemical Entities of Biological Interest Ontology, CHEBI_34106)
Link: http://www.hmdb.ca/metabolites/HMDB60332
Set type: metabolite
Association: protein-metabolite associations by manual literature curation
Measurement: association by literature curation

Genes (19):
MGST1, GSTM4, GSTM5, MGST2, GSTA1, GSTO1, GSTT1, GSTK1, GSTA2, GSTA4, GSTO2, GSTT2B, GSTP1, GSTM2, GSTA5, GSTM3, MGST3, GSTM1, GSTA3
